Regulon: AT1G01250 binding targets
Species: Arabidopsis thaliana
Database: Plant Cistrome DAP-seq (O'Malley et al. 2016)
Family: AP2EREBP
Product: Integrase-type DNA-binding superfamily protein
GEO sample: GSM1925015
Assay: DAP-seq on PCR-amplified, unmethylated leaf genomic DNA
Peaks: 182
Target rule: peak summit from 1,000 bp upstream to 200 bp downstream of the gene start

Genes with a peak near their start (57):
ABCB1, ABCG5, ADS2, ALMT9, AT1G05860, AT1G13930, AT1G28685, AT1G36150, AT1G77880, AT2G01010, AT2G01020, AT2G01021, AT2G01023, AT2G01680, AT2G04845, AT2G07687, AT2G08986, AT2G25130, AT2G33550, AT2G36895, AT2G38870, AT2G42320, AT3G03890, AT3G11591, AT3G15548,
AT3G41979, AT3G48550, AT3G59052, AT3G60730, AT3G61198, AT4G01400, AT4G01410, AT4G10270, AT5G01970, AT5G02450, AT5G03030, AT5G10340, AT5G38720, AT5G38730, AT5G49945, CAK4, ERD3, FBW2, GH9B8, GIK, LRS1, MPK20, MTHFR2, NP3, PAD2,
PAO3, POM1, PYL7, RAS1, RKP, RLK902, XIB
